Gene class: Elevated expression in lymphoid tissue (tissue (protein)) (part 2 of 4)
Species: Homo sapiens
Database: Human Protein Atlas

Genes, continued:
- SDAD1: (tissue enhanced, 9558.9 Intensity)
- CYTH1: (group enriched, 732455.0 Intensity)
- CDA (cytidine deaminase): (group enriched, 3171612.1 Intensity)
- PTPN4: (tissue enriched, 356400.7 Intensity)
- IFT52: (group enriched, 456769.6 Intensity)
- SLA2: (group enriched, 125511.1 Intensity)
- BCAS4: (tissue enriched, 393572.2 Intensity)
- H3-7: (tissue enhanced, 212897403.7 Intensity)
- MICAL1 (microtubule associated monooxygenase, calponin and LIM domain containing 1): (tissue enhanced, 77293044.0 Intensity)
- CD37: (tissue enriched, 6245081.7 Intensity)
- CEMIP2: (tissue enhanced, 6926863.5 Intensity)
- WDR74: (group enriched, 730232.4 Intensity)
- MARF1: (tissue enriched, 221950.6 Intensity)
- TGIF2: (tissue enriched, 396724.7 Intensity)
- SMAP2: (tissue enhanced, 20283447.7 Intensity)
- RAI1: (group enriched, 3855463.2 Intensity)
- MKNK2: (group enriched, 113600.6 Intensity)
- PLXNA2 (plexin A2): (group enriched, 7169065.4 Intensity)
- UBE2J1: (tissue enhanced, 3633154.5 Intensity)
- MAGI2 (membrane associated guanylate kinase, WW and PDZ domain containing 2): (group enriched, 5159114.4 Intensity)
- CACUL1: (group enriched, 7587.6 Intensity)
- TUT4: (tissue enriched, 3537701.5 Intensity)
- IRAG2: (tissue enriched, 20991531.9 Intensity)
- ADGRE2: (tissue enriched, 206105.7 Intensity)
- BAZ2A: (tissue enriched, 544977.6 Intensity)
- PARP14: (tissue enhanced, 28367597.3 Intensity)
- SASH1: (group enriched, 4820204.3 Intensity)
- ELOVL7 (ELOVL fatty acid elongase 7): (tissue enriched, 103823.4 Intensity)
- HLA-DPB1: (group enriched, 140026751.4 Intensity)
- RSPRY1: (group enriched, 561307.2 Intensity)
- INTS7: (group enriched, 173544.7 Intensity)
- ZC3HAV1 (zinc finger CCCH-type containing, antiviral 1): (tissue enhanced, 142250831.9 Intensity)
- CLK3: (group enriched, 448391.3 Intensity)
- BRF1 (BRF1 general transcription factor IIIB subunit): (group enriched, 140775.3 Intensity)
- PCID2: (group enriched, 465317.8 Intensity)
- PNPLA8: (tissue enriched, 8472729.0 Intensity)
- ALOX12: (tissue enriched, 14009364.8 Intensity)
- AMOTL1: (group enriched, 73528.0 Intensity)
- TOGARAM2: (tissue enriched, 2497397.6 Intensity)
- BYSL: (group enriched, 1777745.0 Intensity)
- ABI3: (tissue enriched, 25847503.1 Intensity)
- PDCL3: (tissue enhanced, 8232586.4 Intensity)
- PLPP6: (group enriched, 442985.9 Intensity)
- ASB3: (group enriched, 3557.4 Intensity)
- TNIP2 (TNFAIP3 interacting protein 2): (group enriched, 5771140.8 Intensity)
- RAD1: (tissue enriched, 541241.0 Intensity)
- FCRLA: (group enriched, 793983.3 Intensity)
- TFPT: (group enriched, 195444.3 Intensity)
- JAK3: (tissue enriched, 3540914.9 Intensity)
- HERC2: (group enriched, 1161003.1 Intensity)
- ARHGAP4: (tissue enhanced, 31192582.4 Intensity)
- KBTBD4: (group enriched, 481289.6 Intensity)
- SIGLEC8: (tissue enriched, 534136.4 Intensity)
- DCP2: (tissue enhanced, 557630.9 Intensity)
- KLF4: (tissue enriched, 6477.8 Intensity)
- LSP1: (tissue enhanced, 320812213.5 Intensity)
- SH2B2: (tissue enriched, 1070099.1 Intensity)
- CEP57: (group enriched, 166291.5 Intensity)
- SIPA1L1: (group enriched, 14805053.0 Intensity)
- BDNF: (group enriched, 463982.4 Intensity)
- GANC: (tissue enhanced, 814493.6 Intensity)
- AP5Z1 (adaptor related protein complex 5 subunit zeta 1): (tissue enriched, 2001534.4 Intensity)
- REXO1: (tissue enriched, 598064.2 Intensity)
- NFKB2: (tissue enhanced, 61167054.8 Intensity)
- SIGIRR: (tissue enhanced, 6903926.4 Intensity)
- BICRA: (tissue enriched, 21164.2 Intensity)
- CCDC28B: (tissue enriched, 1404533.9 Intensity)
- RBFA: (group enriched, 140020.0 Intensity)
- IGLV9-49: (group enriched, 14174739.0 Intensity)
- PCMTD1: (tissue enhanced, 1094079.3 Intensity)
- SLC35H1: (group enriched, 168721.7 Intensity)
- KDM5A: (group enriched, 402536.4 Intensity)
- NELFCD: (group enriched, 5682740.5 Intensity)
- ADAM17: (tissue enhanced, 2373389.0 Intensity)
- CSF2RA: (tissue enriched, 356104.5 Intensity)
- ARIH2: (tissue enhanced, 11968644.3 Intensity)
- PACC1: (tissue enriched, 103127.4 Intensity)
- TENT5C: (tissue enhanced, 415418.4 Intensity)
- TRIM41: (group enriched, 4255839.1 Intensity)
- UTP3: (group enriched, 144291.4 Intensity)
- PRPF19: (tissue enhanced, 30965357.5 Intensity)
- NKAP: (group enriched, 298927.4 Intensity)
- CLEC4M: (tissue enriched, 61237000.8 Intensity)
- GP1BA: (tissue enriched, 55837290.4 Intensity)
- DCAF16: (tissue enriched, 603335.0 Intensity)
- NFATC1: (tissue enriched, 4240687.7 Intensity)
- COG8 (component of oligomeric golgi complex 8): (tissue enhanced, 4645470.0 Intensity)
- ZBTB17: (tissue enriched, 50274.8 Intensity)
- ATP2A1: (group enriched, 1955372977.6 Intensity)
- SULF2: (group enriched, 5804835.5 Intensity)
- GTPBP4: (group enriched, 8067916.5 Intensity)
- PNPLA7: (group enriched, 224204.3 Intensity)
- GATAD1 (GATA zinc finger domain containing 1): (group enriched, 39094.9 Intensity)
- SEPTIN1: (tissue enriched, 81421263.6 Intensity)
- RIPOR2: (tissue enriched, 6944027.3 Intensity)
- PKD1L3: (tissue enriched, 15819.1 Intensity)
- OSGEP: (tissue enhanced, 14678023.1 Intensity)
- B4GALT3: (tissue enriched, 110946.0 Intensity)
- MED31: (tissue enriched, 25086.8 Intensity)
- MPL: (tissue enriched, 2502.2 Intensity)
- TAF6L: (group enriched, 424809.1 Intensity)
- FZR1 (fizzy and cell division cycle 20 related 1): (tissue enriched, 764254.4 Intensity)
- TRAPPC14: (group enriched, 147367.5 Intensity)
- ANKRD40: (group enriched, 1312446.1 Intensity)
- RASAL3: (tissue enriched, 82411293.0 Intensity)
- PPM1M: (group enriched, 71911.8 Intensity)
- UNC5B: (group enriched, 310301.8 Intensity)
- FBRS (fibrosin): (tissue enriched, 11470.6 Intensity)
- TEX10: (group enriched, 3533013.4 Intensity)
- RPL39L: (group enriched, 95399.1 Intensity)
- ACD (ACD shelterin complex subunit and telomerase recruitment factor): (group enriched, 6667556.4 Intensity)
- RSRC1: (tissue enhanced, 531230.5 Intensity)
- PPP1R3D: (group enriched, 5053332.4 Intensity)
- VMA21: (group enriched, 888957.9 Intensity)
- TRAF5: (tissue enriched, 1255552.0 Intensity)
- DENND5B: (group enriched, 452340.0 Intensity)
- TLE3: (group enriched, 1009577.7 Intensity)
- POM121: (tissue enriched, 7192184.7 Intensity)
- POGK: (tissue enriched, 53296.8 Intensity)
- ANKRD44: (tissue enriched, 36809145.0 Intensity)
- SSU72: (group enriched, 1956306.7 Intensity)
- PRIM1: (group enriched, 201179.6 Intensity)
- ANKRD10: (tissue enriched, 5479.9 Intensity)
- RASSF2: (group enriched, 5636591.8 Intensity)
- MORF4L1: (group enriched, 819273.7 Intensity)
- LRP10: (group enriched, 26653.6 Intensity)
- CCNA1 (cyclin A1): (tissue enriched, 26446.0 Intensity)
- GRK2: (group enriched, 20632953.3 Intensity)
- PARP2: (tissue enriched, 805767.6 Intensity)
- CRCP: (group enriched, 195549.6 Intensity)
- PSEN2: (group enriched, 2355855.9 Intensity)
- PLEKHM1: (group enriched, 60295.8 Intensity)
- CCDC71: (tissue enriched, 7907.9 Intensity)
- IQCB1: (group enriched, 35927.3 Intensity)
- PLEKHG1: (tissue enriched, 1593542.9 Intensity)
- CHAC2: (group enriched, 289309.0 Intensity)
- TNFSF13B: (tissue enriched, 412929.9 Intensity)
- MTNAP1: (group enriched, 3768048.7 Intensity)
- GON4L: (tissue enriched, 456755.8 Intensity)
- ARHGDIB: (group enriched, 356046247.0 Intensity)
- LTB4R (leukotriene B4 receptor): (group enriched, 11118.4 Intensity)
- OSBP2: (group enriched, 1008855.2 Intensity)
- TPRKB: (tissue enhanced, 25969943.5 Intensity)
- NCEH1: (tissue enhanced, 41894993.4 Intensity)
- CLEC10A: (tissue enriched, 178095.3 Intensity)
- CXCL9: (tissue enriched, 9167.8 Intensity)
- PIK3AP1: (tissue enhanced, 20318428.9 Intensity)
- CYTH4: (tissue enriched, 2169593.8 Intensity)
- ARHGAP42: (tissue enhanced, 38468.7 Intensity)
- WAS: (tissue enriched, 184502246.5 Intensity)
- HLA-F: (tissue enhanced, 5388296.6 Intensity)
- PDCD2L: (tissue enriched, 143776.7 Intensity)
- ZNF592: (group enriched, 158516.8 Intensity)
- WDR3: (group enriched, 460910.7 Intensity)
- ARMC12: (tissue enriched, 6965.9 Intensity)
- CDK11A: (group enriched, 989186.9 Intensity)
- SIK2: (tissue enriched, 221277.6 Intensity)
- IFITM2: (group enriched, 219109.4 Intensity)
- MAPKBP1: (group enriched, 28560.9 Intensity)
- MYO1G (myosin IG): (tissue enriched, 96043676.6 Intensity)
- CFAP418 (cilia and flagella associated protein 418): (tissue enriched, 258735.8 Intensity)
- BRD8: (group enriched, 1489679.7 Intensity)
- TIMM22: (group enriched, 766551.6 Intensity)
- ADCK1: (group enriched, 467386.1 Intensity)
- AMFR: (group enriched, 5833160.6 Intensity)
- KLHL24: (tissue enhanced, 1541321.3 Intensity)
- SNIP1: (group enriched, 89817.1 Intensity)
- SSR3: (group enriched, 2399442.0 Intensity)
- KLHL7: (tissue enriched, 537029.5 Intensity)
- SDE2: (group enriched, 1045641.5 Intensity)
- CEPT1: (tissue enhanced, 1561175.5 Intensity)
- MPO: (group enriched, 1642950901.7 Intensity)
- CMTR2: (tissue enriched, 354380.2 Intensity)
- GZMK: (group enriched, 2750301.1 Intensity)
- TMA16: (tissue enhanced, 6005726.4 Intensity)
- IL9: (tissue enhanced, 67478.7 Intensity)
- SERHL2: (tissue enriched, 15253.2 Intensity)
- WASHC5: (tissue enhanced, 12344467.4 Intensity)
- ITPRIPL2: (tissue enriched, 1477000.7 Intensity)
- OBI1: (tissue enriched, 163291.1 Intensity)
- CASP4: (group enriched, 1903526.2 Intensity)
- SIGLEC7: (group enriched, 1286358.5 Intensity)
- PASK: (group enriched, 3182445.9 Intensity)
- RPL18A: (group enriched, 60952840.3 Intensity)
- RGS3 (regulator of G protein signaling 3): (group enriched, 2973800.3 Intensity)
- NR2C2: (tissue enhanced, 2639153.7 Intensity)
- TNFAIP8: (tissue enhanced, 2655914.6 Intensity)
- GTF2E1: (group enriched, 726393.4 Intensity)
- L3MBTL2: (group enriched, 14456.3 Intensity)
- RRP36 (ribosomal RNA processing 36): (tissue enriched, 4847.0 Intensity)
- ALKBH8: (tissue enriched, 588198.9 Intensity)
- MOB1B: (group enriched, 14629347.6 Intensity)
- MED27: (tissue enriched, 121110.2 Intensity)
- APOBEC3D: (group enriched, 594137.6 Intensity)
- PDCD2 (programmed cell death 2): (tissue enriched, 285546.0 Intensity)
- TTC13: (tissue enriched, 7646052.1 Intensity)
- DISC1: (tissue enriched, 172955.2 Intensity)
- LMBRD1 (LMBR1 domain containing 1): (tissue enhanced, 1296215.2 Intensity)
- ASAP1: (group enriched, 35768516.5 Intensity)
- CDK2: (group enriched, 1813691.3 Intensity)
- HPSE: (group enriched, 54736271.8 Intensity)
- LY6G6F: (group enriched, 574202.8 Intensity)
- NFAM1: (tissue enriched, 152905.0 Intensity)
- INTS5: (group enriched, 2598391.2 Intensity)
- DHX35: (tissue enriched, 685109.9 Intensity)
- CD300A: (tissue enriched, 1279397.8 Intensity)
- WDTC1: (tissue enriched, 7716354.2 Intensity)
- CAPN6 (calpain 6): (group enriched, 2763288.7 Intensity)
- SIRPG: (group enriched, 1839897.2 Intensity)
- PCGF1: (tissue enriched, 2314.3 Intensity)
- ME2: (tissue enhanced, 74313332.5 Intensity)
- ADARB1: (group enriched, 7309151.2 Intensity)
- MIEF2: (tissue enriched, 1863549.0 Intensity)
- SIGLEC1: (tissue enriched, 197552437.1 Intensity)
- SMARCE1: (tissue enhanced, 24788971.1 Intensity)
- RNF126: (group enriched, 1060635.2 Intensity)
- SMC6: (group enriched, 2540097.3 Intensity)
- SETX: (tissue enriched, 740162.1 Intensity)
- MROH2B: (tissue enriched, 13990.8 Intensity)
- NCKAP1L: (group enriched, 39646122.3 Intensity)
- CORO7 (coronin 7): (group enriched, 76935950.7 Intensity)
- LST1: (group enriched, 962616.2 Intensity)
- UHMK1: (tissue enriched, 2801.5 Intensity)
- FAM117A: (group enriched, 558205.4 Intensity)
- PPIL2: (group enriched, 5511350.0 Intensity)
- TBX6: (tissue enriched, 21299.2 Intensity)
- TIPE2: (group enriched, 4809221.4 Intensity)
- HDAC10: (tissue enriched, 661750.1 Intensity)
- OGFOD1: (tissue enriched, 87584.2 Intensity)
- RNF25: (group enriched, 220886.7 Intensity)
- TMEM94: (tissue enhanced, 1426377.8 Intensity)
- FBLL1: (tissue enriched, 7074328.7 Intensity)
- B4GALT4: (tissue enriched, 627045.2 Intensity)
- LGALS9: (tissue enhanced, 18492193.5 Intensity)
- CCDC32: (tissue enhanced, 253265.5 Intensity)
- PPFIA4: (group enriched, 3446052.1 Intensity)
- PRKRIP1: (group enriched, 10415279.7 Intensity)
- CFAP36: (tissue enhanced, 373488.8 Intensity)
- ITGAX: (group enriched, 27643298.8 Intensity)
- SLX4IP: (tissue enriched, 38904.3 Intensity)
- TRIM22 (tripartite motif containing 22): (tissue enhanced, 5150468.7 Intensity)
- HCN2: (tissue enhanced, 6978198.4 Intensity)
- SRRM2: (tissue enhanced, 75019539.6 Intensity)
- MBD4: (tissue enriched, 1169853.9 Intensity)
- GP6: (group enriched, 40743064.0 Intensity)
- RHOBTB3: (group enriched, 935093.7 Intensity)
- POU2F2: (tissue enriched, 16326.3 Intensity)
- NTHL1: (group enriched, 122248.6 Intensity)
- PRKCH: (group enriched, 4798132.8 Intensity)
- PIK3R5: (tissue enriched, 77261.5 Intensity)
- FSAF1: (tissue enriched, 87256.0 Intensity)
- ZNF8: (tissue enriched, 149113.9 Intensity)
- YJU2: (group enriched, 453678.6 Intensity)
- RAPGEF1: (tissue enhanced, 4267933.0 Intensity)
- PHF10: (group enriched, 2568730.3 Intensity)
- BBS2: (tissue enriched, 3986541.2 Intensity)
- TTC39B (tetratricopeptide repeat domain 39B): (group enriched, 414374.6 Intensity)
- DEF8: (group enriched, 37415.0 Intensity)
- C12orf71: (tissue enriched, 114233.9 Intensity)
- CXCR4: (tissue enriched, 615516.6 Intensity)
- TAMALIN: (group enriched, 36998.7 Intensity)
- TAFAZZIN: (tissue enriched, 98446.9 Intensity)
- ARID3B: (tissue enriched, 21940.7 Intensity)
- MRPL3: (tissue enhanced, 10005519.5 Intensity)
- UST: (tissue enriched, 89856.3 Intensity)
- ZNF791: (tissue enriched, 13752.3 Intensity)
- MAPKAPK3: (group enriched, 442610.1 Intensity)
- RNF216: (tissue enriched, 14019.8 Intensity)
- THAP12: (tissue enriched, 276953.9 Intensity)
- PRR35: (group enriched, 3608506.4 Intensity)
- KLHL9: (group enriched, 2299171.8 Intensity)
- MVB12A: (group enriched, 22067.7 Intensity)
- CBFB: (group enriched, 6348330.4 Intensity)
- KLHL12: (tissue enriched, 44705.0 Intensity)
- ZNF174: (group enriched, 387255.2 Intensity)
- SOWAHD (sosondowah ankyrin repeat domain family member D): (group enriched, 20008.6 Intensity)
- FBXL6: (tissue enriched, 1471253.5 Intensity)
- KLF16: (tissue enriched, 111415.8 Intensity)
- ABCC8: (tissue enriched, 2434927.0 Intensity)
- TYW5: (group enriched, 2768987.6 Intensity)
- RND3: (tissue enriched, 205314.4 Intensity)
- PTTG1IP: (group enriched, 3982899.9 Intensity)
- PARL: (tissue enriched, 45350.1 Intensity)
- SPARC: (tissue enhanced, 18362231.0 Intensity)
- AGTPBP1: (tissue enhanced, 636895.8 Intensity)
- PMS1: (tissue enriched, 29509.7 Intensity)
- RB1CC1: (group enriched, 948074.5 Intensity)
- TRIP12 (thyroid hormone receptor interactor 12): (tissue enhanced, 3843056.7 Intensity)
- HAUS3: (group enriched, 1337058.6 Intensity)
- MAP3K1: (group enriched, 83178.5 Intensity)
- RC3H1: (group enriched, 121522.7 Intensity)
- NOL7: (group enriched, 698420.9 Intensity)
- TMEM109: (group enriched, 10822824.4 Intensity)
- RBM27: (group enriched, 1062653.5 Intensity)
- PROX1: (group enriched, 129180.7 Intensity)
- ARHGAP17: (tissue enriched, 56241380.7 Intensity)
- VPS13C: (tissue enhanced, 126312625.6 Intensity)
- PEX16: (group enriched, 433935.3 Intensity)
- SYF2: (group enriched, 535889.4 Intensity)
- MRPL51: (group enriched, 189339.0 Intensity)
- CCL5: (group enriched, 71514.5 Intensity)
- HLA-DOA: (tissue enriched, 3716689.3 Intensity)
- EXOSC1: (group enriched, 584993.9 Intensity)
- EXOC6: (tissue enhanced, 2224407.1 Intensity)
- NSRP1 (nuclear speckle splicing regulatory protein 1): (tissue enriched, 762562.7 Intensity)
- TP53INP1: (tissue enriched, 418693.2 Intensity)
- ACHE: (tissue enhanced, 3178679.8 Intensity)
- PLEKHG5: (group enriched, 1527572.5 Intensity)
- CNN2: (tissue enhanced, 63642134.5 Intensity)
- CYTIP: (tissue enriched, 186099.0 Intensity)
- MEF2B (myocyte enhancer factor 2B): (tissue enhanced, 124659291.0 Intensity)
- AAAS: (tissue enhanced, 5243473.3 Intensity)
- ELAC2: (tissue enhanced, 5064335.8 Intensity)
- KDM5B: (tissue enriched, 310261.4 Intensity)
- PTEN: (tissue enhanced, 2647514.3 Intensity)
- ZNF574 (zinc finger protein 574): (tissue enriched, 2147158.8 Intensity)
- WEE1: (tissue enriched, 72493.9 Intensity)
- RANBP2: (tissue enhanced, 48638372.4 Intensity)
- RBM5: (group enriched, 697088.6 Intensity)
- MTERF3: (tissue enriched, 133175.3 Intensity)
- RUNX2: (tissue enriched, 221930.5 Intensity)
- TMEM243: (group enriched, 3162175.3 Intensity)
- CETP: (group enriched, 386748.6 Intensity)
- RASSF4: (tissue enriched, 3466.8 Intensity)
- ADGRE1: (tissue enriched, 1560789.0 Intensity)
- KIF11: (group enriched, 598532.3 Intensity)
- POP5: (tissue enriched, 246870.8 Intensity)
- AFAP1L1 (actin filament associated protein 1 like 1): (group enriched, 710207.4 Intensity)
- LZTR1: (tissue enhanced, 11717.8 Intensity)
- SLC35B3: (group enriched, 14744.4 Intensity)
- RNPC3: (tissue enriched, 390050.8 Intensity)
- PBRM1: (tissue enhanced, 6929787.0 Intensity)
- DOCK2: (group enriched, 67185840.2 Intensity)
- THAP11: (group enriched, 602524.9 Intensity)
- NELL1: (tissue enriched, 122274.5 Intensity)
- POU2F1: (tissue enhanced, 421354.7 Intensity)
- LAIR1: (group enriched, 7093878.6 Intensity)
- RRP9 (ribosomal RNA processing 9, U3 small nucleolar RNA binding protein): (tissue enhanced, 2026224.2 Intensity)
- RHBDD1: (tissue enhanced, 2568048.9 Intensity)
- SLC15A4: (tissue enriched, 1064323.6 Intensity)
- HMCES: (tissue enhanced, 932166.8 Intensity)
- WDR20: (tissue enriched, 1017299.6 Intensity)
- NKX3-1: (tissue enriched, 9839.0 Intensity)
- PIK3R1: (tissue enhanced, 20651843.3 Intensity)
- NUP88: (tissue enhanced, 5560542.4 Intensity)
- TCAF1: (tissue enhanced, 975581.3 Intensity)
- SPHK1: (group enriched, 54355.2 Intensity)
- MDFIC: (tissue enriched, 115544.8 Intensity)
- FYB1: (tissue enhanced, 19400042.8 Intensity)
- PACS1: (group enriched, 60300313.8 Intensity)
- SEH1L: (tissue enhanced, 6826045.6 Intensity)
- TXNDC16: (group enriched, 528652.1 Intensity)
- RRN3: (tissue enriched, 75108.7 Intensity)
- MARCO: (tissue enriched, 2082705.1 Intensity)
- POLA1: (group enriched, 494403.8 Intensity)
- SURF2: (tissue enriched, 372067.0 Intensity)
- DDX6: (tissue enhanced, 39175841.4 Intensity)
- ANAPC4 (anaphase promoting complex subunit 4): (tissue enhanced, 695131.6 Intensity)
- AFAP1L2: (tissue enriched, 7501440.9 Intensity)
- TSPYL1: (tissue enriched, 2773045.6 Intensity)
- GTF2H1 (general transcription factor IIH subunit 1): (tissue enriched, 484232.1 Intensity)
- WTAP: (group enriched, 6307128.1 Intensity)
- MS4A4A (membrane spanning 4-domains A4A): (group enriched, 4803.3 Intensity)
- POLQ: (tissue enriched, 2551578.3 Intensity)
- RASGRP1: (group enriched, 98182.4 Intensity)
- EFNB1: (tissue enhanced, 2919462.9 Intensity)
- CSTF1: (tissue enhanced, 17227689.0 Intensity)
- ZNF346: (group enriched, 691724.3 Intensity)
- ARL6IP4: (tissue enhanced, 4499366.8 Intensity)
- PREX1: (tissue enhanced, 21675026.7 Intensity)
- DNASE1L3: (tissue enhanced, 3340847.2 Intensity)
- SGO1: (group enriched, 11636337.2 Intensity)
- PIK3C2B: (tissue enhanced, 3976422.2 Intensity)
- BCL2: (tissue enriched, 7364262.6 Intensity)
- SLC2A3: (group enriched, 16816437.8 Intensity)
- DDC: (group enriched, 25297803.5 Intensity)
- CPVL (carboxypeptidase vitellogenic like): (tissue enhanced, 106573585.2 Intensity)
- AUTS2: (group enriched, 108033.5 Intensity)
- NT5DC3: (tissue enhanced, 4255561.5 Intensity)
- NDC1: (group enriched, 817905.1 Intensity)
- HLA-DMB: (group enriched, 3684224.0 Intensity)
- PIGN: (group enriched, 4432708.2 Intensity)
- TIGD6 (tigger transposable element derived 6): (group enriched, 62266219.6 Intensity)
- GSDMD: (group enriched, 15194328.0 Intensity)
- POLR3H: (group enriched, 86979.9 Intensity)
- HLA-E (major histocompatibility complex, class I, E): (tissue enhanced, 19305177.4 Intensity)
- PTK2B (protein tyrosine kinase 2 beta): (group enriched, 30434967.4 Intensity)
- CD96: (tissue enriched, 629025.0 Intensity)
- SLC25A23: (group enriched, 549228.7 Intensity)
- DRC11: (group enriched, 3000672.2 Intensity)
- LY96: (group enriched, 44576.4 Intensity)
- MIA: (group enriched, 168198.7 Intensity)
- PDCD7: (tissue enriched, 67826.2 Intensity)
- LCP1: (group enriched, 1542150648.0 Intensity)
- MMRN1: (tissue enhanced, 76957215.7 Intensity)
- TAF9B: (tissue enriched, 161312.4 Intensity)
- LILRB3: (group enriched, 270514.7 Intensity)
- PHF14: (group enriched, 1551560.9 Intensity)
- MTA1: (tissue enhanced, 4243625.9 Intensity)
- SAMD9L: (group enriched, 1042551.1 Intensity)
- MTRR (5-methyltetrahydrofolate-homocysteine methyltransferase reductase): (tissue enriched, 125309.5 Intensity)
- SLC38A7: (tissue enriched, 2909170.4 Intensity)
- FCGR1A: (tissue enriched, 154687.0 Intensity)
- BRD1: (tissue enriched, 883789.6 Intensity)
- PRF1: (group enriched, 28405908.6 Intensity)
- SLC25A21: (tissue enriched, 19533.7 Intensity)
- DDIT4L: (tissue enriched, 420390.6 Intensity)
- IKBKE: (tissue enriched, 1675538.4 Intensity)
- RIOK1: (group enriched, 1059506.9 Intensity)
- PJA1: (group enriched, 5890.6 Intensity)
- SEMA3A: (tissue enriched, 2452210.5 Intensity)
- GTPBP6: (group enriched, 5168393.2 Intensity)
- C5orf15: (tissue enriched, 6994.4 Intensity)
- CDC123: (group enriched, 1450658.7 Intensity)
- GDF1: (tissue enriched, 12739.0 Intensity)
- MATK: (group enriched, 4109432.8 Intensity)
- NDOR1: (tissue enriched, 487677.0 Intensity)
- DHX58 (DExH-box helicase 58): (tissue enriched, 310196.7 Intensity)
- ZNF521: (tissue enriched, 1153.6 Intensity)
- PAX5: (tissue enriched, 1687387.3 Intensity)
- RNF39: (tissue enriched, 169869.3 Intensity)
- TTL: (group enriched, 1652122.8 Intensity)
- F5 (coagulation factor V): (tissue enhanced, 15998991.2 Intensity)
- PTPN22: (group enriched, 53664.1 Intensity)
- ATG14: (tissue enriched, 1257575.9 Intensity)
- PNRC1: (tissue enriched, 18189.0 Intensity)
- UNC119: (group enriched, 2642841.8 Intensity)
- SPTY2D1: (tissue enriched, 2750.3 Intensity)
- IQGAP3: (group enriched, 21791.1 Intensity)
- SLC2A8: (group enriched, 956152.3 Intensity)
- DNAJC16: (group enriched, 807942.9 Intensity)
- CCM2L: (tissue enriched, 5234.0 Intensity)
- MICALL2: (tissue enhanced, 6879447.6 Intensity)
- LRCH3: (tissue enhanced, 5804574.4 Intensity)
- HAVCR2: (tissue enriched, 343181.6 Intensity)
- MARS2: (tissue enhanced, 1876134.5 Intensity)
- ADGRG3: (group enriched, 1401566.2 Intensity)
- CD8B: (tissue enriched, 122323.9 Intensity)
- RBM15B: (group enriched, 1440412.3 Intensity)
- TLR5: (tissue enriched, 51941.9 Intensity)
- RAB39A: (tissue enriched, 32039.6 Intensity)
- CTSS: (tissue enhanced, 55896122.5 Intensity)
- RPL29: (tissue enriched, 159530350.9 Intensity)
- ARHGAP18: (group enriched, 11653738.7 Intensity)
- SNRPF: (tissue enriched, 467847337.2 Intensity)
- CDC23: (group enriched, 1836401.6 Intensity)
- RIN2: (group enriched, 1121363.8 Intensity)
- KDM3A: (tissue enriched, 282368.3 Intensity)
- PKN1: (group enriched, 21950586.0 Intensity)
- RNASEH1: (tissue enriched, 447326.1 Intensity)
- PPBP: (group enriched, 280944310.4 Intensity)
- MX2: (tissue enhanced, 16655901.2 Intensity)
- CRLF3: (group enriched, 68012365.0 Intensity)
- UBIAD1: (tissue enriched, 165899.6 Intensity)
- RAP1B: (tissue enhanced, 83571093.1 Intensity)
- UBE3B (ubiquitin protein ligase E3B): (tissue enhanced, 756397.8 Intensity)
- RNF169 (ring finger protein 169): (group enriched, 218236.4 Intensity)
- SIGLEC10: (tissue enriched, 1318724.2 Intensity)
- SERAC1: (tissue enhanced, 11760478.9 Intensity)
- RMP24: (tissue enriched, 1270.2 Intensity)
- MEN1: (group enriched, 1197862.7 Intensity)
- ZCCHC17: (tissue enriched, 296428.2 Intensity)
- PUSL1: (group enriched, 853826.8 Intensity)
- XAF1: (tissue enriched, 490811.8 Intensity)
- PCED1B: (tissue enriched, 5599.4 Intensity)
- MERTK: (group enriched, 4149250.9 Intensity)
- CNEP1R1 (CTD nuclear envelope phosphatase 1 regulatory subunit 1): (group enriched, 4442.7 Intensity)
- SUPT3H: (tissue enriched, 63955.1 Intensity)
- EXOSC9: (group enriched, 2429917.0 Intensity)
- PRPF8: (tissue enhanced, 101238951.5 Intensity)
- MED26: (group enriched, 12400.0 Intensity)
- RIGI: (group enriched, 15283018.3 Intensity)
- CD4: (tissue enhanced, 1971944.4 Intensity)
- SIGLEC14: (tissue enriched, 42001.4 Intensity)
- PTPRC: (tissue enriched, 171192495.2 Intensity)
- SP140L: (tissue enriched, 55163.7 Intensity)
- CARMIL1: (tissue enriched, 120293889.2 Intensity)
- GORAB: (tissue enriched, 145257.5 Intensity)
- HLA-B: (tissue enhanced, 152683958.1 Intensity)
- TRIM4: (group enriched, 15620508.4 Intensity)
- EPC1: (group enriched, 594105.7 Intensity)
- PAPOLB: (tissue enriched, 15146.3 Intensity)
- NME6: (group enriched, 63434.6 Intensity)
- ITPRIP: (tissue enhanced, 1709435.2 Intensity)
- SH3BP2: (group enriched, 3313216.5 Intensity)
- ZNF101: (tissue enriched, 12698.3 Intensity)
- TRIM38: (tissue enhanced, 1418507.9 Intensity)
- RNASEH2B: (group enriched, 2494064.2 Intensity)
- STAT5A: (tissue enhanced, 21978101.0 Intensity)
- NOL8: (tissue enriched, 13320840.5 Intensity)
- DPY19L1: (group enriched, 282308.7 Intensity)
- JAK2: (group enriched, 1072044.2 Intensity)
- ARAP1: (tissue enhanced, 22828104.9 Intensity)
- ABT1: (tissue enriched, 190409.2 Intensity)
- KICS2: (tissue enriched, 124200.4 Intensity)
- TOR1AIP1: (tissue enhanced, 35550435.8 Intensity)
- CSF1: (group enriched, 181478.6 Intensity)
- EVI2B: (tissue enriched, 11419557.0 Intensity)
- LAPTM5: (tissue enriched, 9691.0 Intensity)
- MED6: (tissue enriched, 246799.4 Intensity)
- CD70: (tissue enriched, 846624.9 Intensity)
- PATZ1: (group enriched, 40384.6 Intensity)
- ARR3: (tissue enriched, 717538.5 Intensity)
- TAF1: (group enriched, 177232.2 Intensity)
- KLHL26: (group enriched, 352579.3 Intensity)
- REEP4: (group enriched, 784229.5 Intensity)
- PANK3: (tissue enriched, 57581.4 Intensity)
- TFIP11: (tissue enhanced, 7297920.2 Intensity)
- MFNG: (tissue enriched, 2367.4 Intensity)
- CD79A: (tissue enriched, 2223819.4 Intensity)
- CBX4: (tissue enriched, 7757.2 Intensity)
- BBX: (group enriched, 1007258.8 Intensity)
- CD40: (tissue enriched, 1558164.4 Intensity)
- NCOA3 (nuclear receptor coactivator 3): (tissue enriched, 868232.6 Intensity)
- MAP4K1 (mitogen-activated protein kinase kinase kinase kinase 1): (tissue enriched, 56336282.9 Intensity)
- UBE2E2: (tissue enriched, 239522.8 Intensity)
- LIPH: (tissue enriched, 1394205.9 Intensity)
- POU2AF1: (tissue enriched, 2890447.5 Intensity)
- SMG6: (tissue enhanced, 2898345.7 Intensity)
- REEP1: (group enriched, 1503572.3 Intensity)
- MRPS5: (tissue enhanced, 22355265.5 Intensity)
- PHRF1: (group enriched, 317801.5 Intensity)
- JMJD1C: (tissue enriched, 727383.3 Intensity)
- AQR: (group enriched, 9270019.1 Intensity)
- GATAD2A: (tissue enhanced, 8563862.1 Intensity)
- AHNAK2: (tissue enhanced, 211201627.3 Intensity)
- ERBB2: (tissue enriched, 8296603.9 Intensity)
- DEPDC5: (group enriched, 247001.2 Intensity)
- STAP2: (group enriched, 163104.8 Intensity)
- CDYL: (group enriched, 68885.8 Intensity)
- AREL1: (tissue enriched, 135606.3 Intensity)
- SRF: (group enriched, 3107462.2 Intensity)
- LYN: (tissue enriched, 45913668.0 Intensity)
- LGMN: (tissue enhanced, 40425220.2 Intensity)
- CR2 (complement C3d receptor 2): (tissue enriched, 13139895.5 Intensity)
- IGSF6: (tissue enriched, 265623.6 Intensity)
- FNDC4: (group enriched, 92479.6 Intensity)
- CBL: (tissue enhanced, 8824366.7 Intensity)
- PISD: (group enriched, 1270881.2 Intensity)
- ZMYM4: (tissue enriched, 5801470.5 Intensity)
- CIC: (group enriched, 1353055.4 Intensity)
- MYD88: (tissue enhanced, 5500970.2 Intensity)
- USP36: (tissue enriched, 825969.1 Intensity)
- PIP4P2: (group enriched, 370888.4 Intensity)
- SYNJ2: (tissue enhanced, 1132172.5 Intensity)
- RPP25: (group enriched, 800963.1 Intensity)
- PHACTR2: (group enriched, 622664.0 Intensity)
- MYH7B: (tissue enriched, 5485971.8 Intensity)
- AGFG1: (group enriched, 12509552.7 Intensity)
- PSME4: (group enriched, 689120.6 Intensity)
- CFHR5: (group enriched, 922998.9 Intensity)
- RBM19: (tissue enriched, 3980729.8 Intensity)
- C1QTNF5: (group enriched, 2156291.0 Intensity)
- MED13 (mediator complex subunit 13): (group enriched, 5755.6 Intensity)
- SCAMP2: (tissue enhanced, 18667548.4 Intensity)
- ACAP2 (ArfGAP with coiled-coil, ankyrin repeat and PH domains 2): (tissue enhanced, 6785506.7 Intensity)
- FCAMR: (tissue enriched, 5907.1 Intensity)
- MB21D2: (tissue enhanced, 5240277.5 Intensity)
- FGGY: (group enriched, 16571635.5 Intensity)
- SIN3B: (tissue enriched, 236798.4 Intensity)
- NEMP1: (group enriched, 796059.5 Intensity)
- TBXAS1 (thromboxane A synthase 1): (tissue enriched, 24740207.9 Intensity)
- HLA-DOB: (tissue enriched, 9092954.2 Intensity)
- DHPS: (tissue enriched, 1451412.8 Intensity)
- ANAPC1: (group enriched, 10874673.5 Intensity)
- ELL: (group enriched, 82986.9 Intensity)
- TRPC6: (group enriched, 164578.1 Intensity)
- CD209: (group enriched, 39565044.3 Intensity)
